NECAB3
Homo sapiens, Harmonizome dataset Pathway Commons Protein-Protein Interactions

N-terminal EF-hand calcium binding protein 3. The protein encoded by this gene interacts with the amino-terminal domain of the neuron-specific X11-like protein (X11L), inhibits the association of X11L with amyloid precursor protein through a non-competitive mechanism, and abolishes the suppression of beta-amyloid production by X11L. This protein, together with X11L, may play an important role in the regulatory system of amyloid precursor protein metabolism and beta-amyloid generation. The protein is phosphorylated by NIMA-related expressed kinase 2, and localizes to the Golgi apparatus. Multiple transcript variants encoding different isoforms have been found for this gene. [provided by RefSeq, Jul 2008] (NCBI Entrez Gene Database, 63941)

Link: http://www.ncbi.nlm.nih.gov/gene/63941
Set type: interacting protein
Association: protein-protein associations from low-throughput or high-throughput protein-protein interaction data
Measurement: association by data aggregation

Genes (4):
- APBA2 (amyloid beta precursor protein binding family A member 2)
- APP (amyloid beta precursor protein)
- IKBKG (inhibitor of nuclear factor kappa B kinase regulatory subunit gamma)
- UBC (ubiquitin C)
